Organism: Homo sapiens
Source: Harmonizome dataset HPO Gene-Disease Associations
Set type: phenotype
Association: gene-phenotype associations by mapping disease genes to disease phenotypes
Measurement: association by data aggregation

Genes (666):
WNT10B, NHS, CEP164, SFTPA2, LTBP2, SHH, COL5A2, PTCH1, PTHLH, SKI, MAFB, MKKS, SUMF1, CEP290, GNAS-AS1, CUL4B, CTSK, CCN6, COL6A3, FANCL, CD96, RPGRIP1L, CHD7, UQCC2, ERCC5,
RHBDF2, NAA10, BUB3, CHRND, XYLT1, SDHD, WNT5A, GJA5, MMP2, SULF1, DYNC2I1, SATB2, FOXG1, GJB4, PUF60, CNTN4, NOTCH1, DLL3, KIF22, SDHC, SFTPC, DPAGT1, FGD1, CLCF1, BUB1,
BBIP1, CDT1, RPS19, IRF5, GJA1, SMARCAD1, IRF6, TMEM138, BANF1, MEGF10, IFT140, HOXA13, GCK, MIR17HG, EVC, FANCE, ZBTB20, BRCA2, MYBPC1, BUB1B, FAM20C, EDNRB, PALB2, SALL4, LAMC2,
PHF6, KCNJ2, ZIC3, SMARCA4, ROR2, PQBP1, ARSL, FLII, CHRNA1, RBPJ, RAB3GAP1, FGFR3, RAF1, SUFU, CBS, HSD17B4, ALOX12B, EGR2, TMEM67, BBS1, FERMT1, MYCN, GPX4, SALL1, LMBR1,
CHL1, EDA, COL6A1, HSD17B10, B9D2, GTF2IRD1, SLC26A2, FANCA, CPT2, CHRNA7, CITED2, SLC39A13, CDC6, BMPR1A, ADAMTSL2, MECP2, ACAN, POR, ERCC2, NR2F1, IGF1R, DOCK6, DSP, TBX2, NFIX,
ACSL4, SOST, LIG4, FANCI, LTBP4, PCNT, MPZ, TUBB3, PMP22, HOXA11, KDM6A, IFT43, SFTPB, ORC4, CHRNG, TTC8, MOGS, CAV1, PHGDH, ATRX, NRTN, DCAF8, ERCC6, RAI1, ORC1,
POC1A, COL11A1, CANT1, CCN2, HOXD13, SOS1, SMS, INS, EDN3, RIPK4, GATA5, SLX4, GTF2I, MED12, LMX1B, HERC2, CCDC8, SMARCB1, ABCC9, TRIP11, ARID1B, COL1A1, AMMECR1, BMP1, MFN2,
H19, HSPB8, FNBP4, NPHP1, COMT, ITGB4, TMEM70, ADAMTS10, RFC2, AKT1, ATRIP, SMARCA2, SHOC2, EBP, WNT7A, HDAC4, GGCX, EIF2AK3, STUB1, MEF2C, PRX, RAB18, ALDH18A1, SC5D, KRAS,
FTO, VPS13B, IDUA, NOD2, NPR2, TMEM231, ZMPSTE24, TCTN3, FANCF, KMT2D, IKBKG, PAPSS2, KCNJ8, CFAP418, TMEM237, ALX3, TGFBR1, PEX7, CRBN, NELFA, LETM1, IGHMBP2, PDE6D, WFS1, KRT10,
CCND2, MYH8, PTEN, HRAS, CREBBP, MRPS16, NLRP3, RIT1, PEPD, COL6A2, FBLN1, PNPLA6, SEM1, WASHC5, EXOSC3, LIMK1, FANCM, COX7B, CC2D2A, TBX5, ATR, SCARF2, ARID1A, SMC1A, GP1BB,
WDR19, TWIST1, TCTN2, FLNA, LRSAM1, ACVRL1, BPNT2, CDIN1, PRDM16, CEP57, ARX, CCNQ, DYM, ZBTB16, RPL11, RETREG1, RB1, MGAT2, CDH3, SOX11, PAFAH1B1, DDX59, TBX22, PIGL, HLA-DRB1,
RECQL4, SPART, ANKRD11, GDF1, AARS1, BMPER, DYRK1A, KCTD1, ZNF423, ANTXR2, CDKL5, COL12A1, GATA4, LMNA, HBA1, CCDC22, CTDP1, SMAD3, DYNC2H1, CACNA1C, ERF, ATP7A, HESX1, EOGT, FBLN5,
PORCN, PTH1R, TBC1D24, ZDHHC9, ZDHHC15, CTNND2, SMC3, MBD5, LRBA, PTDSS1, HSPB1, LBR, DOK7, FRAS1, MEGF8, C12orf57, CSPP1, PTF1A, C2CD3, MMP1, COL5A1, B9D1, ABCC8, TFAP2B, TNNT3,
HIRA, BHLHA9, RAB3GAP2, ERCC4, UBR1, BMP15, CCR6, STX16, G6PC3, EDA2R, TREX1, TBX1, UBA1, TSC1, TBX3, BBS12, GATA1, OCRL, CHST3, KMT2A, B3GALT6, PCYT1A, DDR2, FIG4, BRAF,
ZSWIM6, NR5A1, UPF3B, FBN2, KLLN, NSD1, ARL6, NRAS, TSC2, SACS, DYNC2I2, SH2B1, ARVCF, HYLS1, BMP4, SDCCAG8, IHH, ACTG1, RAD51C, BMPR1B, TP63, SHOX, EPHX1, SMOC1, SLURP1,
DOLK, IGF1, DDX11, RAB23, FAM111A, SOX9, UBE3B, KDM5C, ECE1, BBS5, ASXL1, MGP, L1CAM, RARS2, EIF4A3, CILK1, ENG, EXT1, DSE, NSDHL, MESP2, NOG, RBM10, FANCD2, RMRP,
COMP, MBTPS2, PHF8, FANCC, ACTB, ZFPM2, RET, CLIP2, TCF4, NOTCH2, FGF10, NIPBL, CNTN1, CPLANE1, BBS10, SEMA3E, IFT27, NSUN2, BAZ1B, SIM1, AHI1, KPTN, SH3PXD2B, SLC35D1, B4GALT7,
SF3B4, ADAMTS2, BBS7, MKS1, GPC4, RNU4ATAC, RPS6KA3, RPL26, EZH2, GRIP1, COL2A1, YWHAE, PTPN11, GNB4, ALG3, GARS1, NBAS, SBF2, PRKAR1A, HDAC8, FANCG, FBXW4, RAB7A, AKT3, FGFR1,
SETBP1, GDF6, INPP5E, EFTUD2, RNF216, GLI2, WDPCP, PHYH, ECEL1, GNE, TBX15, SNRPN, CUL7, SNX3, BBS4, IL11RA, KIAA0319L, GLI3, MAPK1, CRLF1, BSCL2, FAT4, GJB6, AMER1, PITX1,
TRPV4, BCOR, FANCB, TSEN54, KIF1B, KANSL1, HUWE1, SNIP1, GPC3, DHCR7, FBN1, CYP26B1, PLEKHG5, COL3A1, HMGA2, ACOX1, CPAP, KIF7, JAG1, EMG1, RBBP8, MASP1, SIX6, COL10A1, SHANK3,
NDN, CEP152, PDE4D, RAD21, MYH3, CDAN1, RPL15, VRK1, AP4M1, TPM2, TMEM216, MPST, UBE2A, SMARCE1, NECTIN1, TCF12, DLX5, RUNX2, BBS2, PIK3CA, TCTN1, FGF9, ACVR1, ARHGAP31, SDHB,
TMCO1, FSHR, ABCA12, A2ML1, KCNE5, WNK1, EP300, NEFL, HES7, PTCH2, TRPS1, PIGV, OFD1, RAPSN, EVC2, NKX2-5, INSR, INPPL1, BCR, STAMBP, CTSC, KCNJ11, ERCC8, FREM2, LAMA3,
GATA6, CHN1, BLM, IFT122, WDR35, PSMC3IP, COL17A1, PSMB8, DCHS1, PRG4, B3GAT3, GDAP1, SLC35A3, STK11, HPGD, PIEZO2, SAMHD1, GDNF, PLOD1, ERCC1, TRIM32, FTSJ1, SLC9A6, CLCN7, SLC16A2,
LAMB3, TGFBR2, BRIP1, USP9X, TNNI2, HBA2, NSD2, MIPOL1, UFD1, ARL13B, KIF1A, TFAP2A, SLCO5A1, IRX5, SCN9A, ESCO2, LZTFL1, SLC29A3, SIL1, FGFR2, ZC4H2, BMP2, ORC6, IFT172, LRP4,
TTC21B, PAX3, SLC12A6, SLC2A10, HSPG2, MTM1, GATA2, BBS9, HHAT, IFT80, GJB3, CHSY1, EFEMP2, SEMA5A, RPGRIP1, RAB33B, TBX4, NTNG1, TBL2, EFNB1, ATL3, COL11A2, ELN, DHODH, SMAD4,
PAX1, SLCO2A1, COL7A1, NEK1, ITCH, TGFB2, CRPPA, LFNG, NECTIN4, RPL5, HDAC6, KIFBP, GHR, HSF4, ACTG2, PIK3R2, RBM8A, CCBE1, OBSL1, SRCAP, PIK3R1, GABRD, CHST14, GNAS, LEMD3,
LIFR, BTRC, MSX2, DPYS, KAT6B, CRKL, GNPTAB, B3GLCT, AIP, CEP41, FLNB, INF2, KCNAB2, GDF5, HIC1, COG6

Gene set: abnormality of digit
A morphological abnormality of a digit, i.e., of a finger or toe. (Human Phenotype Ontology, HP_0011297)
Link: http://compbio.charite.de/hpoweb/showterm?id=HP:0011297
